Organism: Homo sapiens
Source: ChEA3 tissue library, adipose
Content: genes co-expressed with the factor in samples of this tissue

Co-expressed genes (300):
MMP3, CXCL1, IL1B, MMP10, FGF19, SERPINB4, CSF3, NKAIN1, MMP1, IL1A, SERPINA9, CSF2, PLAU, ZIC2, WTAPP1, IL24, TFPI2, CXCL3, LCE3D, CXCL5, EREG, E2F7, CXCL6, CES5A, RP11-404P21.8,
AC073135.3, CALCA, COXFA4L3, CXCL8, LIF, B3GALNT2P1, SERPINB2, PTGS2, IL6, CAMK1G, TAGLN3, IL11, CEACAMP9, ACOD1, NRG1, GDNF, CDCP1, POU2F2, PHLDA1, SPRR2D, LRRC15, COL10A1, SH2D5, GS1-184P14.2, PMAIP1,
NR0B1, RPSAP44, TMEM132A, CHRNA9, ADORA2A, LPXN, HMGA2, SLC16A6, NHLH2, GPR68, TAC1, LRRC17, PDCL3P3, SCG5, UCN2, AC098614.2, IL36G, MFSD2B, IVL, RP11-312J18.5, DCLK3, NAMPTP1, TMEM233, FOXQ1, ITGA2,
DNER, SNRPFP1, BEX1, HMGA1P1, CD274, EPHB1, AC007919.18, RND3, RP11-82H13.2, SERPINB8, HSPA5, TRIM36, WNT7B, C6orf58, CLGN, RP11-3J10.7, IL36RN, FRG2FP, COL7A1, IER3, TMA16P1, ELFN2, STC1, PSME2P2, HSPE1P3,
INHBA, PLEK2, AFP, RAB27B, TXNP5, STEAP1B, SLC10A4, HSPH1, BEX2, IL12A, WNT5A, GDF15, PID1, SLC35F2, HAS2, KB-1396H2.2, GFPT2, SMS, HMSD, LIMK1, ARSI, BDKRB1, OLIG2, AD000091.3, FBLL1,
SLC22A31, CEACAMP7, CACNG7, MMP12, GJA3, FDX1P1, RP5-1009N12.1, ETV4, NAMPTP3, EVA1A, EEF1E1P1, FOSL1, RP11-432N13.2, HNRNPC, AP000936.1, CNIH3, RAB39B, CEND1, COL22A1, PDLIM4, PRDM13, CKAP2L, TSR1, ACP7, AC009237.17,
AC009238.7, TSGA10IP, NETO2, RP11-760D2.10, FHOD3, PNLIPRP3, SPDL1, MFSD2A, KCNS1, PSMD2, HMGN2P31, CERS1, SYTL5, ATP2B1, CCL7, MRPL50P2, VGF, GAPDHP14, RIPK2, NKX2-4, HTR7, RELL2, ELOVL4, DUXAP6, CDC25A,
ANPEP, ADTRP, MSANTD3, PDIA4, RPL24P7, SACK1G, HSP90B1, SYNGR3, BUB3P1, PSME2, LCE2A, FGF2, IL31RA, SLC39A14, FTH1, MEX3A, UBE2SP1, WDR45BP1, GPRIN1, ODC1, RPS17P5, RPLP0P2, RPL41P2, MANF, HMGN2P6,
PAICS, ASPHD1, PHLDA2, POLR3G, FOXL2, ADAM19, AHRR, TIMCCP1, VEGFC, CTD-2014B16.2, ATP13A3, SHISAL1, MMP14, TRPA1, C1orf94, CDC6, ZWILCH, CCNE1, QPCT, TARS1, CXCL2, SH2B3, ZNF296, PIGW, ALX1,
NOLC1, RP4-641G12.4, RP11-134K13.2, C10orf55, NUDCD1, RP13-444K19.1, TOX2, AC007163.1, CDC25C, DLL3, GDF1, HMGB1P20, HMGA1, MELK, ST3GAL1, AC011043.2, AC011841.1, SRPK1, AURKA, GPR3, CES1P2, IL6STP1, ZNF697, RAI14, IL36B,
CGB3, RANP1, FAM167A, NSUN2, DBF4, RAE1, NPM1P12, TRIM60P14, HYOU1, TMEM51, EIF4A2P1, SMIM21, HDGF, DAZL, CCT2, THAP10, IGF2BP3, IGF2BP1, CDCA5, TRIP13, HPDL, HMGB1P31, RGS20, HMX3, NPM1,
RP11-345J4.5, CCT6A, MPP4, DDIAS, TNFRSF12A, PAQR3, SAMD15, PLAUR, KIF18A, ADGRF4, BRSK1, SEMA7A, YWHAZP6, PTTG1, NIP7, MDK, SERPINA2, TOMM34, SKA3, SINHCAF, RRM2, PLEKHN1, OSMR, PFKP, PDIA3

Transcription factor: ZNF280A (zinc finger protein 280A)
